Organism: Homo sapiens
Source: Harmonizome dataset GeneSigDB Published Gene Signatures
Set type: PubMedID
Association: gene-PubMedID associations by PubMedID of publication reporting gene signature
Measurement: association by data aggregation

Genes (19):
HAND1, CA2, ABCG1, ADGRL2, CST1, GDF10, ANO1, CXCL12, VCAM1, PIP5K1B, PTGIS, KIT, BCHE, FGL2, CHODL, MYOC, MEOX2, ALDH1A2, CXCR4

Gene list: 17325667-Table1b
Study: PMID:17325667
Link: http://genesigdb.org/genesigdb/signaturedetail.jsp?signatureId=17325667-Table1b
